Organism: Sus scrofa
Source: Gene Ontology annotations
Aspect: biological process
Evidence codes: IEA electronic annotation

Genes annotated directly (1):
- MRTFB (myocardin related transcription factor B): involved in, IEA

Further genes annotated to more specific terms (11):
ACTN3, CTNNB1, DLL1, FRMD4B, MEF2C, MYF5, MYF6, MYOD1, MYOG, SHOX2, WNT3A

GO term: positive regulation of striated muscle tissue development
Any process that activates or increases the frequency, rate or extent of striated muscle development.
Identifier: GO:0045844
Synonyms: up regulation of striated muscle development; up-regulation of striated muscle development; upregulation of striated muscle development
Parent terms: is a regulation of striated muscle tissue development; is a positive regulation of muscle organ development; is a positive regulation of muscle tissue development
Regulates: positively regulates striated muscle tissue development
Child terms with annotated genes: positive regulation of skeletal muscle tissue development (11)
